# embryonic pelvic fin morphogenesis

Organism: Danio rerio
Source: Gene Ontology annotations
Aspect: biological process
Evidence codes: IMP mutant phenotype

The process, occurring in the embryo, by which the anatomical structures of the pelvic fin are generated and organized. The pelvic fins are bilaterally paired fins mounted in a ventral-lateral position on most fish. These fins are used primarily for lateral mobility and propulsion.

Genes annotated directly (1):
- tbx4 (T-box transcription factor 4): acts upstream of or within, IMP PMID:26892237

Identifier: GO:0035119
Parent terms: is a embryonic appendage morphogenesis; is a pelvic fin morphogenesis
